Organism: Homo sapiens
Source: singleCellBase
Tissue: Prostate

Markers, PMID 31317052 (3):
CCNB1 CENPF MKI67

Cell type: Dividing cells, Prostate
Papers: Single-cell RNA-Seq analysis identifies a putative epithelial stem cell population in Human primary prostate cells in monolayer and organoid culture conditions
